Gene set: MP_DECREASED_IMMATURE_B_CELL_NUMBER
Species: Mus musculus
Database: MSigDB 2026.2.Mm, Mammalian Phenotype Ontology
Description: reduced number of the cells of the B lymphocyte lineage that have undergone VDJ rearrangement of the heavy chain and V-J rearrangement of the light chain; these cells express IgM on the cell surface but have not yet been selected for self-reactivity
Exact source: MP:0008215

Members (92):
Esr1, Atp11c, Twsg1, Nfkb2, Dlk1, Pou2af1, Cyld, Card11, Cd79a, Adgrg3, Paxx, Mtor, Gmds, Ikzf1, Bst1, Pepd, Serpini2, Tnfrsf13c, Cxcr2, Fas, Tnfsf13b, Cttnbp2, Pax5, Erg, Fnip1,
Lyn, Il2rg, St6gal1, Tnfsf11, Jak3, Pik3r1, Ighm, Arpc1b, Polg, Arid3a, Pole3, Atm, Syk, Rnf8, Sppl2a, Dclre1c, Hax1, Il7r, Bmal1, Dsg3, Bach2, Ptpn6, Msi2, Mdm2, Bmi1,
Bcl3, Birc3, Bcl2, Lta, Cd22, Cbfa2t3, Plcg2, Mtss1, Cd24a, Zbtb1, Spns2, Gon4l, Sh3bp2, Npy1r, Kdelr1, Xrcc6, Sh2d1a, Cog6, Runx1, Son, Rad50, Akap13, Lrrc8a, Rag2, Cxcr4,
Duoxa2, Nfkbia, Pdia6, Map3k14, Btk, Rag1, Cd79b, Ptpn2, Kat6a, Igkc, Traf2, Blnk, Sting1, Ewsr1, Abl1, Tcf12, Traf6
